# Immunodeficiency 68

Organism: Rattus norvegicus
Source: Rat Genome Database disease ontology annotations
Evidence codes: ISO sequence orthology

An autosomal recessive primary immunodeficiency characterized by severe systemic and invasive bacterial infections beginning in infancy or early childhood. (OMIM)

Genes annotated directly (1):
- Myd88 (MYD88, innate immune signal transduction adaptor): ISO from CTD; ISO from OMIM; ISO from ClinVar PMID:18669862

Identifier: DOID:9001436
Synonyms: MYD88D; MYD88 deficiency; PYOGENIC BACTERIAL INFECTIONS DUE TO MYD88 DEFICIENCY; Recurrent Pyogenic Bacterial Infections Due To MYD88 Deficiency
Parent terms: is a bacterial infectious disease; is a primary immunodeficiency disease
